Organism: Gallus gallus
Source: Gene Ontology annotations
Aspect: biological process
Evidence codes: IEA electronic annotation

Genes annotated directly (1):
- OSTN (osteocrin): involved in, IEA

GO term: negative regulation of dendrite extension
Any process that stops, prevents or reduces the frequency, rate or extent of dendrite extension.
Identifier: GO:1903860
Synonyms: down regulation of dendrite extension; down-regulation of dendrite extension; downregulation of dendrite extension; up regulation of dendrite retraction; up-regulation of dendrite retraction
Parent terms: is a negative regulation of cell growth; is a negative regulation of developmental growth; is a regulation of dendrite extension
Regulates: negatively regulates dendrite extension
